STYK1 (STY kinase 1)
Homo sapiens, KEA3, STRING.bind library

Content: physical partners from STRING

Interacting proteins (36):
ANOS1, CBL, CBLB, CBLC, ENTHD1, EPN1, EPN2, EPN3, FLRT3, GRAP, GRAP2, GRAPL, GRB2, INSR, INSRR, KL, KLB, LCT, LCTL, LRRK1, LRRK2, NCK1, NCK2, NRP1, PDGFA,
PDGFB, PLCG1, PLCG2, PTPRQ, RPS27A, SHC1, SHC2, SHC3, SHC4, VEGFA, VEGFC
